PNN
Homo sapiens, Enrichr library BioPlex 2017

Set type: proteins that physically interact with the named protein or belong to its complex
Resource: http://bioplex.hms.harvard.edu/

Genes (63):
ACIN1 AKAP17A AQR BCLAF1 CAMKV CASC3 CCDC9 CDC40 CFAP20 CLK2 CLK3 CRNKL1 DDX41 DENND2D DHX8 EDA EIF4A3 ELAVL2 EPB41L2 FAM9A FYTTD1 GPALPP1 ISY1 LUC7L LUC7L2
MAGOH MDK NCBP3 NKAP NKAPD1 NKTR NOS1AP PES1 PIP4K2A PPIE PPIG PRP4K PRPF40A PTGER3 RALYL RBBP6 RBM22 RNPS1 RSBN1 RSBN1L SARNP SCAF1 SMOC1 SNIP1 SREK1
SRPK1 SRRM2 SRSF10 THRAP3 TOPORS TRA2A U2AF2 VANGL1 VANGL2 WSB2 XAB2 ZC3H14 ZCCHC17
